Cell type: Mesenchymal cells, Trachea
Species: Mus musculus
Database: singleCellBase
Papers: Single-cell transcriptomics of 20 Mouse organs creates a Tabula Muris
Tissue: Trachea

Markers, PMID 30283141 (1):
- Pdgfrb (platelet derived growth factor receptor, beta polypeptide)
